hereditary sensory and autonomic neuropathy type 2B
Rattus norvegicus, Alliance of Genome Resources disease annotations

A hereditary sensory and autonomic neuropathy type 2 characterized by early childhood onset of distal sensory impairment that has material basis in homozygous mutation in the RETREG1 gene on chromosome 5p15.

Identifier: DOID:0070150
Synonyms: hereditary sensory and autonomic neuropathy, type IIB; HSAN2B; RETREG1-RELATED CONDITION
Parent terms: is a hereditary sensory and autonomic neuropathy type 2
Evidence codes: IEA electronic annotation

Associated genes (1):
- Retreg1 (reticulophagy regulator 1): implicated via orthology, IEA based on RETREG1 (Hsa)
